CXXC4 (CXXC finger protein 4)
Homo sapiens, ChEA3 tissue library, muscle

Content: genes co-expressed with the factor in samples of this tissue

Co-expressed genes (299):
NUDT4 PKP2 TRIM24 CADPS DNAJC6 DENND5B RAB3IP MYOCD CACNB2 PRICKLE1 ARHGAP42 ZNF608 MARK1 FGD6 TBX20 RP11-415I12.2 PPP1R13B FIGN HCN4 EPB41L3 GRIP1 FBN2 ZMAT4 NEBL KIF21A
DPP3P2 MATCAP2 NLK DAB1 TJP1 PTPRD LAPTM4B KIF26B TDRP RYR2 GCNT2 ZC4H2 ERBB4 ZMYM3 CIMAP3 RUNX1T1 ISOC1 KCNIP4 SLC8A1 PLAGL2 CCDC160 TOX NSUN7 NREP ASXL3
CDH2 MACROH2A1 STRBP PCDH7 MTUS2 ILDR2 CYFIP2 RALYL RBPMS CCDC141 ATP1B2 MYL4 SEC61A2 SPHKAP USP51 ERC2 DOK6 BMP5 MIR1915HG GATA4 XPR1 INTS6L CXADR KDM6A DPY19L2P1
MPPED2 KCNH7 GJA3 SNAP91 FZD3 KCNJ5 RBPMS2 PLEKHG4B ATXN7L3B CORIN MEF2A MYEF2 EZR CTTNBP2 ATP1A1 CBX5 LDHB DNAJC5G LGR4 ABAT ELAPOR2 SLC30A3 RBFOX2 ETV1 LIX1
CNTN5 SH3GL3 SIPA1L2 PDK1 AKIRIN1 SALL2 RP11-549A6.1 SPSB4 MYCN KIAA1958 DSP VWDE TPM1 DLG3 WEE1 DIP2B FRMD4B AFF2 NOL4L ARHGEF9 RASL11B TNFRSF19 TBX5 CACNA1C LRATD2
KCNMB4 SORBS2 SLC38A1 IGSF3 SORCS3 ARMH4 PALM2AKAP2 ISL1 CHMP4C ABI2 ACVR1B TMEM200C GPRIN3 FRAS1 CUX2 PLCXD3 REST BMP7 TECRL CCNJL MAPK4 ICA1 FXYD6 NAALAD2 SAMTOR
ZNRF3 FAM169A MEX3A NLGN3 CTNND2 ALPK2 PCYT1B ZNF827 EMP2 MYRFL TANC2 FGF10 SHROOM2 SGPL1 SYT9 SLC16A12 ATF7IP2 HOOK1 CTPS2 AC010980.2 ST6GAL1 PTH1R FGF18 TMEM163 SKIDA1
POPDC1 PCDHA3 CDH3 DCAKD TSPYL3 PRKCZ EFNB3 GFY FHOD3 UBXN2B ARID1A KCNN2 SYDE2 QPRT WNK3 SGPP2 BEX4 PHC1P1 VANGL2 HTR1B PHC1 GAB1 DPYSL3 BMP2 KCNC3
CRLS1 SH3BGRL2 HDAC1P2 TGFB2 CACNA1D MKRN1 GUCY1A1 MACROH2A2 SETD5 MYL7 GNAS RELN NAV2 PROX1 PURG SMAD6 RNF38 SMIM10L2B COX6CP13 CGNL1 PCDHA8 SYTL5 HAND2 TGIF2 PCDHA5
TMEM178A ZNF702P CACHD1 EPHA7 OGDHL FERMT1 MID1 MCC ABLIM1 AC080125.1 TNNT2 ERBB2 PLXNA4 PLEKHA7 F11R LIN7A RP11-255H23.2 CMTM4 EMILIN2 NAP1L3 VCAM1 DPY19L2 ADGRL1 LIN9 SYNPR
CREM CHKA EFHC2 EDDM3A LRFN1 FAM241B IGF2BP1 CSRNP3 EDNRA SORD PBX3 CBL PBX1 PHF21A PRDM11 GATA5 MEIS2 ADAMTS19 SMIM10L2A OR5BH1P PANK3 G3BP2 KCNH2 DAAM1 PDE6B
HACD1 CELSR1 RP11-93M12.1 GCNT2P1 AL121578.5 HIC2 SALL1 PCDHAC1 KIFAP3 BCL11A KNDC1 ADD2 BCL9 STRN BRINP3 LMO4 ZBBX MAGEF1 PNMA8A CLGN ZNF711 NINL RBM20 HIGD1AP6
